# CHEMBL475540

Organism: Homo sapiens
Source: DSigDB
Evidence: PubChem bioassay activity

Targets (2):
- BAZ2B (bromodomain adjacent to zinc finger domain 2B): Potency 5.0119 uM
- MMP13 (matrix metallopeptidase 13)
